# Elevated circulating heptacarboxylporphyrin concentration

Organism: Homo sapiens
Source: Human Phenotype Ontology gene annotations

The concentration of heptacarboxylporphyrin in the blood circulation is above the upper limit of normal.

Genes with this phenotype in their diseases (1):
- CPOX (coproporphyrinogen oxidase): hereditary coproporphyria (OMIM:121300, 1/1)

Identifier: HP:6000698
Parent terms: is a Elevated circulating porphyrin concentration
